Gene list: ATP5C1
Species: Homo sapiens
Database: Harmonizome dataset Pathway Commons Protein-Protein Interactions
Description: ATP synthase, H+ transporting, mitochondrial F1 complex, gamma polypeptide 1. This gene encodes a subunit of mitochondrial ATP synthase. Mitochondrial ATP synthase catalyzes ATP synthesis, utilizing an electrochemical gradient of protons across the inner membrane during oxidative phosphorylation. ATP synthase is composed of two linked multi-subunit complexes: the soluble catalytic core, F1, and the membrane-spanning component, Fo, comprising the proton channel. The catalytic portion of mitochondrial ATP synthase consists of 5 different subunits (alpha, beta, gamma, delta, and epsilon) assembled with a stoichiometry of 3 alpha, 3 beta, and a single representative of the other 3. The proton channel consists of three main subunits (a, b, c). This gene encodes the gamma subunit of the catalytic core. Alternatively spliced transcript variants encoding different isoforms have been identified. This gene also has a pseudogene on chromosome 14. [provided by RefSeq, Jul 2008] (NCBI Entrez Gene Database, 509)
Link: http://www.ncbi.nlm.nih.gov/gene/509
Set type: interacting protein
Association: protein-protein associations from low-throughput or high-throughput protein-protein interaction data
Measurement: association by data aggregation

Genes (2174):
EXOSC9, DYNC1LI1, HYOU1, RPS8, DDX1, ABCB1, FLNA, PGRMC2, ALDOC, IST1, PRKDC, ACTN1, FBXW8, CPSF6, USP7, SAR1A, RCC1L, EPHB2, SERPINA1, EIF4E, MRPS23, COPA, MOB1A, SDF4, TF,
PIKFYVE, H4C6, TBL2, TPR, SPTLC1, BPTF, FLG2, CDK1, STBD1, MED29, LSM2, RBM34, WDR11, DDB1, NDUFS7, PPA1, NIF3L1, GSTO1, UTP23, HDAC1, EIF3G, PSMC2, ARL1, GSTK1, RAB33B,
LDHA, PES1, HNRNPH3, SEC23B, AFDN, DNAJC11, KRTCAP2, PCMT1, EEF1A1, SHMT2, EIF3J, PUS1, BCAS2, CHD4, THOC2, PSMA5, MRPL43, XRCC5, HNRNPC, RBBP6, YWHAG, XRN2, SGPL1, RPL19, RNF149,
SLC25A33, OBSCN, IGF2BP1, CSNK2B, HIGD1A, SPTBN1, MAX, KRT76, ATM, SDAD1, RPS15, RPL10L, NCLN, CSK, TXN, RAB10, FMR1, CNOT1, RALY, SF3A1, HSPA4, CEPT1, MAP3K5, DARS2, ARF4,
CHCHD6, MYH9, TGM2, SNRPA, PNP, BRIX1, ATP5ME, IL1B, SRRT, SRP68, ATP2A3, PSMC1, PDCD6, ENO1, KARS1, RPS18, RPN1, GDPD1, GYS1, KEAP1, ZW10, FASTKD2, SCRIB, SRP9, LPCAT1,
RPS4X, KANK2, CTCF, DDX3X, TM9SF2, SPEG, DIS3, TMEM160, CSTF2, SAMHD1, RAB14, MAP1A, KIDINS220, SLC16A1, EXOSC1, HASPIN, DSG1, RPL35A, BMS1, ANAPC7, CFL1, POLRMT, ECH1, TTC9C, YTHDF2,
FLCN, KRT19, TRUB2, RPSA, TUFM, RPL7A, MYBBP1A, AARS1, SLC37A4, CYP51A1, LDHB, ACVR1B, TPH1, EPHX1, PLOD3, CCT7, PRKAR2A, DDX20, DNAJA3, CHCHD1, BAHCC1, BMPR1A, MRPS18A, CAP1, VPS26A,
RAB35, ZNF541, MRPS17, GPATCH4, TMED2, NUP93, RRS1, NCOR2, ERP44, PRPF38B, RPL24, RPS3A, CLIC5, ARFGEF2, MARK3, S100A8, MRPL4, SF3B2, FOXC2, DYNLRB1, SART1, TRABD2A, DUSP15, RTCA, NBR1,
SLC27A2, MAP4, IGF2R, HSPA7, MRPL32, FOXRED1, APOE, STOM, CKAP5, GRWD1, NDUFV2, USP15, SF3B5, EZH2, ATXN2L, IDI1, COASY, STT3A, CELF2, UQCRFS1, ACOT9, HIP1R, MRPS34, SYNCRIP, TUBA1B,
HNRNPA1, EIF3H, METTL17, PAICS, MARS1, RPL12, CCDC85C, UBASH3B, TNPO3, HEATR1, RBM17, RUNX2, BROX, CIP2A, RBM27, SUPT16H, DNAJB2, SCO2, SAFB2, CLPTM1, DDRGK1, MRPL24, AP1G1, LAD1, OLA1,
EIF4ENIF1, RBM26, NAPG, CAND1, TMEM205, SNRPD2, STXBP3, SF3A2, RSL1D1, POLR3A, TMED10, GTPBP10, RPL36A, HSP90AA1, CSNK2A1, PLEC, CDK4, AKAP1, ACSL1, DIP2B, HNRNPAB, TRRAP, TPP1, GIGYF1, TMPO,
SRPRA, MGST1, GTF3C1, ELP1, JAK1, ALG1, SEPTIN7, POLR1C, MRM3, NAIP, DNAJA2, RPS17, IQGAP1, HOXA10, HPRT1, PDHB, PRKAR1B, ARPC4, HDHD5, STAT3, FAM162A, PRKCB, RPS3, POLE, SLC25A22,
GTF3C4, ANXA7, CHD3, PNKD, DNAJB12, IPO7, SMC6, CALM1, SEC11C, ZBTB18, DDX6, CORO1B, PPP1CB, ANAPC5, GPR158, PLA2G4A, HACD3, HNF4A, NDUFA2, CMSS1, FKBP4, NOP58, MCM7, NELFE, TYMS,
MED24, NAA15, DNAJC7, HECTD1, RPL18, USP36, DPY30, DDX50, CDC42EP1, MOV10, ATP5PF, TRMT1L, TRMT10C, MED12, PSMB1, SMC4, LMBR1, PNPLA6, STX4, ABCF1, SNRPC, SLC1A3, TCP1, SEC16A, PKMYT1,
RAB15, CSNK1A1, EPS15, SACK1A, CDV3, IPO4, UQCRC2, NOP16, RPS6KA2, NOMO1, TEX2, PDK3, PRPS2, ZNF740, ETV6, AAK1, ILK, MAGED2, MAT2A, HBA2, MTREX, VARS2, CTBP1, MAGEB10, SUCLA2,
CLIC2, ARCN1, CEP170, GNL3, MYC, TUBB4A, HP1BP3, MRPS12, TIMM10, RPS6KA3, CACNA1G, ATP5MG, FER, SYNE1, SCCPDH, ALYREF, PFN2, ATP2A2, WDFY3, RBBP7, ARAF, TNPO2, MIF, POF1B, MRPS14,
MED25, HTATSF1, RARS2, ELOB, SYK, NSUN4, RPL27A, TRAP1, PDPK1, CSNK1A1L, TSLIG3B, RACK1, LSM7, LARP1, H1-1, TRMT112, EMD, ADAMTSL4, MCU, SNRPB, TBK1, CAMK2D, XPO5, POLG, RPS24,
MRPS24, JUN, PTCD3, ATP5F1A, SH3RF1, CBL, ADK, IDH3G, TFAM, NEK9, CERS1, ASPH, GAPVD1, YAF2, KRT6C, DHX9, EIF3M, KRT9, KNDC1, SLC4A5, SERPINH1, SNRPF, TNIK, VAMP3, UFL1,
EIF4G1, FANCI, MRPL18, SMARCA4, KIF20B, CDC5L, EXOSC5, MYO9A, ACO2, PRPF8, ZYX, DCD, GATAD2A, CSTF3, USP10, XYLT1, WBP2, SNRNP70, HCFC2, GNL2, RAN, AURKB, SNU13, PTPN23, ETF1,
SNRPE, PSMD11, PRPF6, PREX2, KRT75, SNX19, MRPL12, STAT2, TUBA4A, RPL29, ST6GALNAC6, MED27, RAI14, STK4, AGO4, AK2, ATAD3B, CLPP, DMAC2L, ZNF337, PHF20, MRPS35, PTK2B, AJAP1, COL17A1,
ESD, RPL35, PAFAH1B2, VCL, NOP53, EDC4, CDK5, RPL30, CALD1, QPCTL, MRPL3, AHCY, HNRNPA0, CDK5RAP2, PADI2, CTSA, RBM10, MAIP1, GTF3C2, KHDRBS1, MAST4, SDHA, PRDX4, DNAJB6, MPP1,
FOSL2, GABARAPL2, DOK1, CHTF18, HLA-C, OSGEP, RAB5C, FKBP8, DNAJC13, MTIF2, EBNA1BP2, PRMT1, GNAI3, PKP2, TIMM13, ADNP, DDX24, CSF1, SEPTIN9, MYL4, RBFOX2, DDX27, PLS3, CLTC, SF1,
RPL26, BSG, COPB2, CORO1C, LMAN1, ERBB2, SMAP2, MRPS27, ALPK3, XRN1, P4HA1, KRT3, DHX30, PRKCI, API5, ACOT13, ATP6V1B2, FAM120A, MRPS28, NOP9, TALDO1, RPL23A, ACADVL, MAPK9, RAC1,
RBFA, FIP1L1, C19orf53, GLDC, XRCC6, CDK7, PRR11, RDH11, PPP1CA, PNPT1, NDUFS8, STOML2, GTF3C6, FBXO6, ITIH2, EMG1, RARS1, PPP2R1B, MRPS11, AUH, NAA38, RANBP1, SNAP29, GCN1, EIF3B,
IGKV1-5, DYNC1H1, UBR2, IPO9, CHCHD3, DHX58, SCFD1, NAV3, HIPK1, TLN1, DAP3, TMLHE, EPB41L1, UBE2L3, DNAJB1, MED1, RBM12, VTN, ATP5MK, DGAT2L7P, MEMO1, PELP1, KRT31, WIPF1, PDCD10,
PDE4A, CUL3, SLC3A2, MRPS18C, CANX, HNRNPM, COMT, SMCHD1, SBNO2, MUC5AC, GVINP1, EIF3E, MRPS30, H2BC13, UNC45A, APRT, BAX, IPO5, MDH2, SLC25A5, MRPL10, CDK9, RFC2, THBS1, PRPH,
MICU2, TSR1, NGEF, CAPZB, MRPS31, NDUFA5, MAP3K11, ATP5F1B, FUBP3, PPP2R3B, TNRC6A, FLOT1, CAMK2B, MAPK1, RPLP1, PGK1, PTOV1, MATN4, SYNGR1, APOBEC3C, ETV3, VPS35, TUBB3, ANXA4, MSH3,
MRPS10, TWNK, SRSF7, RPS13, NME1, RHBDD2, DSP, MRPS7, RIMS2, PHB2, PIP, CTPS1, FAU, ACTL6A, MRPL37, SERPINB4, CLTCL1, PABPC4, TRIM28, LONP1, TTC1, OPHN1, DDX56, LYAR, EEF1G,
LSM14A, MARCKS, ATG3, SLC25A10, RAB1B, SAV1, ALDH2, YAE1, MCCC2, MED17, SEC24B, KIT, DDOST, BUD31, RPL5, DYNC1LI2, MAPK14, VASP, STRAP, SRSF11, LSM6, TOR1AIP1, AP2A1, IFIH1, GAK,
CCT8, IL16, TEFM, CAMK2G, RAD23B, CPSF2, PFKL, NUCLEOLIN, GSK3A, RAB1A, HSPE1, EIF5A2, FAM117B, HNRNPR, GNB3, RPS16, POLR2D, PSMB5, DDX18, USP39, SNRPA1, TNPO1, SART3, H1-3, MYO9B,
PRPF4, RPS7, STAT5B, SDCBP, FEN1, MRPL1, RAP2B, EIF5B, CHERP, KRT24, THRAP3, CCND3, MED15, SPTAN1, RDX, HAX1, SLC25A13, ZNF787, PRPF31, ADCK1, MED23, MRPL9, GFPT1, TMEM131L, HNRNPA3,
LUZP1, GADD45GIP1, CAPN1, HBG2, EZR, ERCC3, HDLBP, HSP90B1, MARK4, SMC3, VAMP8, PSMG1, YWHAH, PHF6, TCERG1, SRSF10, SHE, GSTP1, CROCC, MUC3A, BCKDHA, MAP4K5, RAB5B, S100A14, IGF2BP2,
WDR6, EEF1D, CBR3, DBT, MRPL47, ACTR3, VDAC3, ZFHX3, LRPPRC, SRSF9, COQ8A, RPL22, NARS2, ATXN10, PMVK, PDCD6IP, FZD10, SLC25A11, PPIP5K2, ERLIN2, CTSH, PDLIM4, MAPRE1, ATG4B, RAB7A,
ARID4B, HBZ, GABRR1, NDUFAF4, DPP3, AGO2, AP2A2, RALGAPA1, IRAK1, ARL8B, SUMO2, RPRD2, OAT, VAPB, PTGES2, SLTM, CDC37, NOA1, SNRPD1, CALML5, RPS6, TRAK1, RSU1, EIF3C, DAZAP1,
TUBB, RBM14, SYNJ2BP, PRKD2, INPPL1, NUP188, NUSAP1, HSPB1, MRPL40, AIMP1, AMPD1, PIK3R2, CSNK1E, PPT1, SRM, RPL17, FBXW7, VAPA, STIP1, MRPL19, TRIM21, DDR1, ATP6V1B1, DDX42, MRPL2,
EIF4B, CLPX, IGHM, CALR, SSRP1, DKC1, POP1, BAG6, HSP90AA2P, KRT2, HRNR, EIF4H, ZNF354B, CALCOCO2, SF3B4, TBCD, BRD3, MRPL22, TOP1, FN1, UBE2NL, YWHAZ, FYN, ESF1, BMP2K,
MAGT1, CHP1, CNP, SEC31A, CLTA, CAPNS1, CDIPT, DNAH8, CAPZA1, PSMB6, ELFN1, ATG7, ACVR1, KHSRP, ITGB1, SSR4, MRPS22, SIK3, ARG1, EHHADH, PKM, RAB21, DNAJA4, GYG1, PGAM2,
ASNS, PTCD1, TECR, PARS2, IQGAP2, SF3B1, ANP32B, MRPL49, HCK, MON2, SRP14, EP400, RPL11, RBBP4, EIF2AK4, FAF2, TOP2A, POLR2I, AGFG1, DENND3, KIAA0319, IGHG2, DNAJA1, NSDHL, MRPL58,
SLC25A4, ZNF703, NPTX2, B3GNT1, TMEM214, LYN, PHGDH, BTK, LIMS1, DIAPH1, PKN1, CD2AP, MLLT1, TMEM33, NUP98, CYP2U1, NDUFV1, PSMC6, RECQL, ME2, YES1, PDIA3, SPATA31H1, LIG3, HPSE,
SOX15, ANXA2, PTPN18, TESK2, MED12L, PSMB3, MICOS13, TUBB6, H1-0, CRYBG1, SMYD4, TENM2, EIF2S2, SRSF3, PTPN14, PLOD2, AIFM2, HNRNPU, BCR, UTP3, RPL32, PRDX3, NCOA7, NOP56, XKRX,
PRORP, PPP2R5C, RUVBL1, HM13, SMTN, TKT, APMAP, MTRF1, ERBIN, SACM1L, PPP1CC, SRSF2, CSTB, NTRK1, RPS27L, ELAVL1, RPL28, NLK, HNRNPK, FGFBP1, MYCBP, AUP1, RFX7, SACS, CCNH,
MRTFA, CCT3, CLK1, PTPN11, FAR1, NEDD4, MCM2, CA12, PRDX2, ATR, FNIP1, TARS2, LIN7C, ARL2, TFB2M, EIF3D, SEC24C, MYL6, RFT1, ANP32A, PCNA, MED14, VCP, RAB11B, SPAG5,
IDH3B, BYSL, LETM1, PLK4, PSMC3, MAP7D1, PPIL4, ZC3H15, CLIC1, H2AC4, H2BC21, YBX1, PIN1, DBR1, KCTD12, NUP205, U2AF1, GRPEL1, GDPD2, RDH13, PYCR3, PSMG2, ZCCHC3, ACTN4, NECAP2,
CENPV, GABARAP, MTDH, POLD1, H2BC14, GNB1L, GFAP, NCBP1, SNRPB2, RAB39A, NSMAF, CSMD2, M6PR, SLC25A21, MED13, MTHFD2, NOM1, PKP1, RBM15, RPS19, ERH, TUBB1, TNK1, KRT5, RPLP0,
PRKAA1, SMC1A, ATP5F1D, RPL23, FASTKD1, RPL27, KRT6A, CCT4, PDHA1, CTR9, CSTF1, ACLY, GALK1, NDUFA8, CFAP91, NDUFB9, ASB3, UBAP2L, LOX, ARID5B, PTGES3, RAF1, MTG1, GPAT4, RRM1,
OTUD4, TRIP13, RPP38, MRPS6, ADRM1, TTI1, TMPRSS11A, TRMT61A, ALDOA, MMAB, PSME3, COLGALT1, HSD17B10, RFC3, TIMMDC1, DNAJC10, CHMP4B, JUP, RAVER1, PPP2R1A, DAB2, MCM4, PSMC5, ITGAV, ACVR2B,
BICRA, CNTN5, NUP88, C4A, ECSIT, PSMD13, MAGED1, GEMIN5, QPCT, COPB1, H1-2, VCAM1, RRP1B, DAD1, MYO1D, RAC2, ATP5PD, POLR2H, ACOX3, YTHDC2, RANBP9, PSMD4, SDHB, POLD3, IQGAP3,
CSNK2A2, NUP153, ST13, RPS21, ACSL3, SNAP23, VDAC2, TUBG1, CHLSN, DENND6B, RPA2, NOMO3, IMP3, CLSTN1, IFI16, PPP6C, CAD, GCDH, RTRAF, OXA1L, DDX51, MYH10, ERRFI1, RUNX1, RAB2A,
COX17, CHAF1B, PPIA, VARS1, POLR3C, HOXB5, DHX15, ADAMTS20, CLN6, EIF3F, GTF2I, PTBP3, FSCN1, LETM2, FAM91A1, TAOK1, PGD, AP4B1, MRTO4, ACAD9, PTK2, SAMD9L, LSM3, DHCR24, AP2S1,
CCDC86, RPS25, RCBTB1, BUD23, NOMO2, SV2A, RPL4, H3-3A, PPID, TTN, TMED9, NDUFA9, RPL13, ABRA, SSR1, HK2, AHNAK, CEP55, HUWE1, RAB6A, AHNAK2, MELK, POLR2C, UBE2C, KMT2A,
SPTBN4, SARS2, PTRH2, PAWR, LSM12, ERAL1, PLEKHH1, S100A7, GDI2, HEXIM1, S100A9, DARS1, HSPA1L, AKAP8, PRPF3, MCM5, GRB2, PCCB, MRPL54, GART, STON2, FLAD1, MIDEAS, NUP210, G6PD,
SLC25A6, HARS2, RPN2, EPB41, CSNK1D, NIPSNAP2, RPS26, RPS20, ZNF586, RPL3, RPS9, PRKCA, EIF4A1, MRPS18B, SEC61A1, PIP4K2C, TDG, SRI, POLR2A, PTN, DSC2, NAPA, SUPV3L1, QARS, CPSF1,
TAOK3, NCAPD3, LIMK1, TIMM21, EIF2S1, PLK1, ARF6, SF3A3, XPO1, RBMXL2, BCAP31, PUF60, JAK2, MRPL41, AIFM1, IARS1, SLC1A5, RCC1, ACADM, UQCRC1, RCN2, H3-4, MGME1, NRDC, MMS19,
ARPC3, POLR2B, ZC3H7B, NSUN2, ITGAL, GRSF1, GAPDH, SIK2, TK1, TRAFD1, RNGTT, SNRPG, CCDC47, TPM3, YWHAB, MACROD1, IGF2BP3, TBC1D2B, PFKP, CSDE1, CSE1L, NDUFS2, NPC1L1, CBX3, POLR1A,
CPSF7, PCM1, DNAJB8, TMEM109, RPS15A, ATP5MF, HELLS, SND1, NOC2L, ATP2B4, NQO2, ATP5PB, GSN, FERMT3, PSMB2, DNM2, NDUFS1, STAU1, EIF2S3, FANCD2, UBA1, RPS11, FBL, GPC6, KIF2C,
NPR1, HBE1, C2CD5, HDAC2, CNOT11, HNRNPUL2, RAD23A, HNRNPA2B1, IRS4, RBMX, MRPL13, CEP57, BCLAF1, SRSF6, DDX39A, VDAC1, PYCR2, PPA2, SQOR, PA2G4, GLRX3, CYBA, RPTN, DCTPP1, PTPN1,
EIF3L, COPG1, NTPCR, RPA1, FTSJ3, ARF5, LGALS7B, ATP1B3, UBL5, CYP4Z2P, MED8, FANCM, TMEM161A, PHF5A, LARS1, TFG, TUBB2A, ARFGEF1, RAB4A, LZTR1, ZC3HAV1, ACSL4, MLF2, MSH6, LMNA,
RPL31, ARHGEF1, RCC2, DDX17, TOMM22, C1QBP, TUBB2B, LRRC59, IPO8, H1-10, NUP214, MRPL44, CAVIN1, DIRAS2, HSD17B12, PDS5B, WEE1, CYB5R3, ZFR, ANK2, CCNC, HNRNPD, RAG1, FZR1, ILF3,
RPL13A, PSMD3, CLNS1A, ILF2, SLC39A7, TIA1, NOLC1, KRT4, CCT2, UTP14A, PRG4, PARP1, HSPA6, BRWD1, TIMM23, LRBA, TIAL1, RAE1, PRDX5, PPP2CB, YBX3, GNPAT, RPS10, ALDH18A1, EIF4A3,
SLIT2, ZNF281, DECR1, USP48, TNFRSF18, CPT1A, RPL21, STMN1, RTN4, TYK2, ARFGAP1, COPG2, MRPS21, OSBPL8, RPL36, UBA52, COPE, MIB1, FOXK2, MICU1, HNRNPH1, PJA1, MBNL1, MRPS5, NDUFA13,
AKR1C1, LGMN, ASB5, CIRBP, PRPF19, SIPA1L3, AP2B1, KRT17, RPS29, UCK2, TUBB4B, SARS1, MRPS2, MATR3, SDF2L1, CPNE1, THNSL1, PSMD6, SRSF4, MRPL11, AGPAT1, KBTBD6, RPS28, CBFB, ACOT8,
SHANK2, SF3B3, TJP1, RPL7, GNB2, HSPBP1, PSPC1, POP4, GMPS, HMGA1, H2BC11, SPATS2L, SNRPD3, NDUFA12, DUT, CAT, KPNA4, DLAT, WDR77, NIPSNAP1, TFRC, SERPINB2, SLC25A3, RBM39, AGK,
CCT6A, EEF1B2, GTF2B, SSB, ZC3H11A, PGAM5, AGPS, SLC25A12, HSPD1, MRPL48, PPIL1, TAGLN2, RBM4, PRKAB1, ZNF106, NUDT1, COX5A, BRD10, ZBTB40, AURKA, CHMP2B, MRPL27, KRT82, PWP1, EXOSC4,
MRPL51, TGFBR1, CCDC124, VIM, AGO1, EIF3A, RANBP2, RPL10, HSPA4L, HIRA, FGFR1, SET, STUB1, TOMM70, U2AF2, RPL14, PPP2CA, ZCCHC8, ZNG1F, TARS1, ACTA2, SFPQ, SHOC2, CPT2, DACT1,
UBE2M, H1-4, ISCA1, CDC42, MRPL46, LYPLA1, PI4KA, HK1, C3, RAD50, SRRM2, TMX1, EEF1A2, LSG1, FXR1, SNRNP200, BOLA2, MTX1, TOX4, TNFAIP2, ARL8A, TBKBP1, CAPRIN1, TAF2, EIF2AK1,
H2AZ2, RPL18A, TENM3, IDH3A, MRM1, RBM42, PKP3, TARDBP, ATP1A1, MYL12B, RPL10A, IMPDH2, SEC61B, PKDREJ, KRR1, NUP133, MRPL16, MAGI1, LGALS1, FDFT1, AGL, DRG1, MAP2K2, XPOT, AIMP2,
TFB1M, LYPLAL1, MAP3K1, PRRC2C, MRPL20, MTRES1, FUS, ITGA4, DDX47, NGRN, MSN, CLCC1, RFC4, MRGBP, ZC3H18, TRAPPC3, SRP72, DLD, HSPG2, PSMA6, RPS23, STT3B, PSMC4, TNK2, KRT8,
RBM3, PPP2R2B, AKR7A2, FUBP1, PPP1R10, HSP90AB1, MRPL15, CAVIN3, EPN1, KRT77, DNAJB11, RO60, GALE, KLHDC2, TRMT6, CHMP2A, HNRNPUL1, CYP2C8, PLCD3, SEC23A, UBTF, H2AC1, TNS2, MCM3, CCAR1,
RPS27, PRKN, COXFA4, PUSL1, MAP4K2, MYO5C, ACTC1, CLPB, PHB1, RPS12, GANAB, RPS6KA1, PRDX6, APP, SGO2, EWSR1, RBM19, G3BP1, S100A10, MRPL39, ELOF1, CARM1, MRPL17, MTPAP, SMC2,
FOXK1, NLRX1, NOP14, SLC25A19, MACROH2A1, PSMA1, TIMM50, PSMA7, CNOT4, KDELR2, ZNF121, TMEM94, MALSU1, RPL38, CLTB, CRKL, MED4, SLC25A1, EPC1, HADHA, COX4I1, VAC14, H1-5, MAPK6, MRPS15,
SLK, G3BP2, NONO, KRT13, H2BC12L, EEF1A1P5, CCM2L, EIF3K, ELOC, NHP2, NFIL3, NARS1, WRNIP1, MED20, MARK2, DPM1, SEC24A, PRKCD, ALDH9A1, POLDIP2, ABHD12, ARF1, NDUFAF3, ABCB7, LCP1,
ZMPSTE24, RPUSD4, MNAT1, MSH2, VPS28, NEK11, NOC3L, NUDT21, CTNND1, ALDH1B1, PDIA6, RAP1B, RAB11FIP5, GSK3B, BRAF, HMGB1, NAP1L1, GAR1, AARS2, TRIM25, RPLP2, ADAM28, MCTP2, TRPM1, AZI2,
MAP3K4, YWHAQ, PGRMC1, GOLGA2, TNR, MCF2L2, EGFR, KRT14, KALRN, MTFMT, HADHB, PALD1, SRSF1, LBX2, AKAP8L, FARSB, ABCA9, DDX5, ITGA5, LGALS3BP, FLOT2, VTA1, RPS10P5, PTBP1, UBR4,
MFHAS1, RNF2, DHX36, RAB11A, HSD17B4, CAMKK2, YWHAE, RTCB, NXF1, SCAMP3, SNX3, PFN1, ANXA1, PSMA4, CYCS, DYRK1A, MTA1, MLLT11, EFTUD2, ETFA, MAPK3, MAP3K2, PICALM, PITX2, MRPL50,
LAMA5, TUBA1A, ABL2, SUZ12, LAGE3, GID8, ECI1, ALDH3A2, CYB5B, PML, PLRG1, EPDR1, PMPCA, MED9, PPP2R5E, LAMP1, TRIM29, HBG1, MRPS26, CSNK1G3, TEX10, TTLL12, SEPTIN2, RANBP6, SFN,
HSPA9, PNO1, SHC1, LYPLA2, PCYOX1, NACA, GTF3C3, UBC, MED13L, COX6C, POLDIP3, DHRS7B, ACACB, DDX23, RPL8, MRPS25, THEM6, POLR1G, PSMD2, PRKAB2, ACP1, LARP4, ACACA, MTHFD1, MRPL55,
EIF5, EIF5A, SUCLG1, AGO3, RIPK2, BUB1, MTA2, RPS5, SRPRB, KRT1, DOK2, CCN1, MOGS, DHCR7, ATP5PO, CDK2AP1, GLUD1, HNRNPF, PCBD1, FRMD6, TANK, PAFAH1B3, EXOSC6, RPL15, ATP6V1A,
MRPS16, SKP1, PRKCQ, CKAP4, ACTB, SLC2A1, EIF6, ABCA1, KRT16, RPL26L1, MYO18A, SEC22B, IMMT, PABPN1, GRAMD1A, AP2M1, AFF4, KPNA2, SERBP1, PSMB4, DDX28, PELO, BZW2, KYAT3, TGM1,
CTSD, MSI2, APOBEC3B, EIF3I, GEMIN4, CCDC88C, PSMA3, SLC7A5, PRRC2A, ARAP1, UBE2S, BUB3, AGBL1, KRT10, PABPC1, ASS1, ESYT1, NDUFS3, LMAN2, STK16, C18orf32, FAM186B, AASS, PDCD5, UBE3C,
NME4, NPM1, PUM3, PPIG, NUDC, ALDH1L2, NCK2, SPTLC2, SEPTIN11, RPP30, IPO13, CNN2, F7, CCT5, ESYT2, SRSF5, DDX54, HSPH1, SMARCC1, GTPBP4, PCBP1, U2SURP, MCAT, PUM1, PDLIM5,
TDRD5, ALB, TP53, FRYL, PTS, NELFB, DHX16, CDC26, ADRB2, SERPINB3, HNRNPDL, ARHGEF2, STK3, ENO2, BZW1, RFC5, ANLN, BAG2, RNH1, IGHG1, ATF2, TM9SF4, LIMK2, HMGB2, ULK3,
EIF4G2, KLF10, CACYBP, SSR3, ZFP91, EPRS1, UBE2N, QKI, MRRF, RRP12, GNB4, TRA2A, MRPL21, MAD2L1, TNFRSF14, RPL6, SLC25A18, TNRC6B, PSMA2, MRPL28, HSPA8, NQO1, DDX39B, PPP6R3, YME1L1,
GABARAPL1, PLOD1, H2AZ1, ANKRD17, MPHOSPH10, ACOX1, FLNB, ATAD3A, MDN1, EPPK1, GTF3C5, SUPT5H, DCK, YTHDF3, TUBA1C, ACAT1, PRPF39, CDK2, TTC27, CDK19, POLR2E, INSM1, DYNC1I2, NCOR1, TBC1D15,
S100A11, MACF1, EPHB4, PDAP1, ZC3H4, FBXL13, HSPA5, HACL2, PAK4, ABCE1, MAP3K3, MAP3K7, KRT18, RPS14, PFDN2, MRPS9, SUCLG2, EEF2, SERPINB13, MED16, MMUT, ACTBL2, STAT1, ATP6V1D, RPS2,
POLA2, MRPL14, PSME4, LRP1B, PRDX1, PMPCB, CELF1, RUVBL2, FRMPD4, TUBGCP2, RAB8A, AFG3L2, FASN, MED26, RPUSD3, DNAJC9, KRT6B, HNRNPH2, SREK1, LASP1, KIF12, MCM6, SLIRP, EEF1E1, DDX52,
PPIH, ECPAS, UPF1, PRMT5, VAT1, MBD3, ANKHD1, SRC, KPNB1, MAPKAP1, TAF15, FARS2, ZZEF1, SFXN1, DDX46, NUP155, PYCR1, DDX21, SIPA1, CDK12, SQSTM1, GNB1, PKN3, DIMT1, SSBP1,
TEC, TOMM34, SUB1, NOC4L, PDHA2, CNBP, EPHB1, YARS2, SETX, CLEC11A, ZNF326, WDR45B, SMARCA5, NDUFB3, LCN12, HSPA1B, HNRNPL, DHRS7, KCNG3, PCBP2, NAT10, ACSM3, MPG, S100A16
